clarithromycin BOSS
Homo sapiens, Enrichr library DSigDB

Set type: genes related to a drug: targets, kinase assay hits, perturbation signatures and literature links
Resource: http://tanlab.ucdenver.edu/DSigDB/DSigDBv1.0/

Genes (21):
- CYGB (cytoglobin)
- CD4 (CD4 molecule)
- F2RL1 (F2R like trypsin receptor 1)
- ATP4A (ATPase H+/K+ transporting subunit alpha)
- NFKBIL1 (NFKB inhibitor like 1)
- IL10 (interleukin 10)
- CYP1A2 (cytochrome P450 family 1 subfamily A member 2)
- MPO (myeloperoxidase)
- CDT1 (chromatin licensing and DNA replication factor 1)
- CYP2C19 (cytochrome P450 family 2 subfamily C member 19)
- KSR1 (kinase suppressor of ras 1)
- HLP (hyperkeratosis lenticularis perstans)
- CYP2C9 (cytochrome P450 family 2 subfamily C member 9)
- OPTN (optineurin)
- IL6 (interleukin 6)
- TNF (tumor necrosis factor)
- HSPD1 (heat shock protein family D (Hsp60) member 1)
- MUC5AC (mucin 5AC, oligomeric mucus/gel-forming)
- CYP2D6 (cytochrome P450 family 2 subfamily D member 6 (gene/pseudogene))
- PPIG (peptidylprolyl isomerase G)
- CYP2C8 (cytochrome P450 family 2 subfamily C member 8)
